Holoprosencephaly
Homo sapiens, DisGeNET, all sources

UMLS: C0079541
Class: Congenital Abnormality

Score 0.3 or more (17):
- GLI2 (GLI family zinc finger 2)
- SHH (sonic hedgehog signaling molecule)
- SIX3 (SIX homeobox 3)
- TGIF1 (TGFB induced factor homeobox 1)
- NODAL (nodal growth differentiation factor)
- ZIC2 (Zic family zinc finger 2)
- PTCH1 (patched 1)
- CDON (cell adhesion associated, oncogene regulated)
- FGF8 (fibroblast growth factor 8)
- GAS1 (growth arrest specific 1)
- DISP1 (dispatched RND transporter family member 1)
- FOXH1 (forkhead box H1)
- CRIPTO (cripto, EGF-CFC family member)
- TWSG1 (twisted gastrulation BMP signaling modulator 1)
- HPE1 (holoprosencephaly 1, alobar)
- PPP1R12A (protein phosphatase 1 regulatory subunit 12A)
- PSTPIP1 (proline-serine-threonine phosphatase interacting protein 1)

Score 0.1 to 0.3 (41):
- PIGN (phosphatidylinositol glycan anchor biosynthesis class N)
- PGAP1 (post-GPI attachment to proteins inositol deacylase 1)
- DHCR7 (7-dehydrocholesterol reductase)
- FGFR1 (fibroblast growth factor receptor 1)
- GLI3 (GLI family zinc finger 3)
- DLL1 (delta like canonical Notch ligand 1)
- BUB1 (BUB1 mitotic checkpoint serine/threonine kinase)
- BUB1B (BUB1 mitotic checkpoint serine/threonine kinase B)
- FKTN (fukutin)
- FGFR3 (fibroblast growth factor receptor 3)
- HOXA2 (homeobox A2)
- IL10 (interleukin 10)
- L1CAM (L1 cell adhesion molecule)
- OTX2 (orthodenticle homeobox 2)
- PRRX1 (paired related homeobox 1)
- POU1F1 (POU class 1 homeobox 1)
- PROP1 (PROP paired-like homeobox 1)
- RB1 (RB transcriptional corepressor 1)
- SOX2 (SRY-box transcription factor 2)
- ARID1A (AT-rich interaction domain 1A)
- MATN4 (matrilin 4)
- HESX1 (HESX homeobox 1)
- BUB3 (BUB3 mitotic checkpoint protein)
- LARGE1 (LARGE xylosyl- and glucuronyltransferase 1)
- TRIP13 (thyroid hormone receptor interactor 13)
- CEP57 (centrosomal protein 57)
- SEMA3E (semaphorin 3E)
- HUWE1 (HECT, UBA and WWE domain containing E3 ubiquitin protein ligase 1)
- POMT1 (protein O-mannosyltransferase 1)
- CILK1 (ciliogenesis associated kinase 1)
- C2CD3 (C2 domain containing 3 centriole elongation regulator)
- GPKOW (G-patch domain and KOW motifs)
- GMPPB (GDP-mannose pyrophosphorylase B)
- POMT2 (protein O-mannosyltransferase 2)
- SUFU (SUFU negative regulator of hedgehog signaling)
- POMGNT1 (protein O-linked mannose N-acetylglucosaminyltransferase 1 (beta 1,2-))
- CHD7 (chromodomain helicase DNA binding protein 7)
- FKRP (fukutin related protein)
- LHX4 (LIM homeobox 4)
- WDR81 (WD repeat domain 81)
- B3GALNT2 (beta-1,3-N-acetylgalactosaminyltransferase 2)

Score below 0.1, mostly text-mined (51):
HTC2, HPE8, MNX1, LRP2, STIL, SOD1, NOG, CNOT1, TGIF2, CALM1, CALM2, CALM3, CAT, KRIT1, CYP2E1, EYA4, FOXG1, GSK3B, FOXA2, LSS, SMAD2, PAX2, PLTP, POMC, RAC3,
RFX4, SIM2, TWIST1, ZIC1, MOGS, NR4A3, KMT2D, SMC1A, CHRD, KATNB1, STAG2, SEPTIN9, WIF1, DKK1, FBXW11, TCTN3, EAPP, CPLANE1, TCTN1, CAMKMT, ZIC5, UCN2, BOC, OSCP1, RALGAPA1,
SBE2
